Organism: Danio rerio
Source: Alliance of Genome Resources disease annotations
Evidence codes: IEA electronic annotation

Associated genes (1):
- abca5 (ATP binding cassette subfamily A member 5): implicated via orthology, IEA based on ABCA5 (Hsa)

Further genes annotated to more specific terms (28):
sox4a, dpf2, pnpla6, arid1b, pnpla7b, twist2, smarcb1a, smarcb1b, phf10, smarcd1, arid2, slc25a24, kcnj8, sox4b, bicra, si:ch211-168d23.3, abcc9, dpf2l, smarcc1b, sox11b, smarcc2, arid1ab, arid1aa, smarce1, smarcd3b,
sox11a, smarca4a, smarcd3a

Disease: hypertrichosis
A hair disease characterized by hair growth that is abnormal in quantity or location.
Identifier: DOID:420
Synonyms: hypertrichoses
Parent terms: is a hair disease
Child terms with annotated genes: Fontaine progeroid syndrome (1); Barber-Say syndrome (1); hypertrichotic osteochondrodysplasia Cantu type (2); Oliver-McFarlane syndrome (2); Coffin-Siris syndrome (22)
